LINC02803
Homo sapiens, Enrichr library lncHUB lncRNA Co-Expression

Set type: genes whose expression correlates most with the named gene across public RNA-seq samples
Resource: https://amp.pharm.mssm.edu/lnchub/

Genes (100):
NPIPB15, LIN37, AKAP8L, TAF1C, CDK3, USF1, TEPSIN, DMAP1, E4F1, PRKRIP1, NPIPA9, NPIPA3, FAM156B, TRMU, NPIPB7, ANKRD13D, TMA7, PMFBP1, C1orf52, PLAC8L1, CCNL2, C19orf18, NPIPB11, SNRNP70, AGAP4,
FAM156A, PET100, P2RY11, ZRSR2, ZNF276, DPH7, NPIPB4, RAD9A, KIFC2, CENATAC, SNRPA, TBC1D3G, TBC1D3C, TBC1D3K, U2AF1, LOC102724594, KLHL17, MIIP, NPIPA8, LUC7L, TBC1D3D, WASHC1, NPIPB3, FOXH1, TAFAZZIN,
NPIPA5, TBC1D3E, BRICD5, NEIL1, ZNF133, FAM229A, EME2, PABPN1, CXXC1, TBC1D3, PAXX, PIDD1, ZNF513, PTOV1, NPIPB13, THOC1, NPIPB12, ZBTB17, TBC1D3F, ZBTB48, TRMT1, YJU2B, KCNJ14, BCL2L2-PABPN1, NPIPA7,
LENG1, SFSWAP, COLQ, NUDT17, CENPT, ZNF692, AGAP6, C1orf159, THAP3, LY6G5B, TBC1D3L, PNKP, NPIPA2, TBC1D3H, C3orf62, PRPF39, TBC1D3I, UBXN11, FAM193B, CLASRP, INTS11, ATXN7L2, TBC1D3B, ANKDD1A, GADD45GIP1
